microRNA set: regulation of amyloid fibril formation (GO:1905906)
Species: Homo sapiens
Database: miEAA, GO Annotations indirect mature

microRNAs (4):
hsa-miR-335-5p, hsa-miR-199a-3p, hsa-miR-1908-5p, hsa-miR-199a-5p
